Compound: WAY-381665
Species: Homo sapiens
Database: Probes & Drugs

Targets (5):
- FTL (ferritin light chain): biochemical pActivity 4.8
- KMT2A (lysine methyltransferase 2A): biochemical pActivity 4.4
- MEN1 (menin 1): biochemical pActivity 4.4
- NPSR1 (neuropeptide S receptor 1): biochemical pActivity 5.0
- SKA: biochemical pActivity 5.3
